Organism: Mus musculus
Source: MSigDB 2026.2.Mm, GO biological process

Members (15):
- Abca1 (ATP-binding cassette, sub-family A member 1)
- Abl1 (Abl proto-oncogene 1, non-receptor tyrosine kinase)
- Apoa1 (apolipoprotein A-I)
- Apoc3 (apolipoprotein C-III)
- Apoe (apolipoprotein E)
- Arhgef16 (Rho guanine nucleotide exchange factor 16)
- Ccl19 (C-C motif chemokine ligand 19)
- Ccr7 (C-C motif chemokine receptor 7)
- Nrp1 (neuropilin 1)
- Ntn1 (netrin 1)
- Ralbp1 (ralA binding protein 1)
- Rit2 (Ras-like without CAAX 2)
- Shtn1 (shootin 1)
- Tax1bp3 (Tax1 (human T cell leukemia virus type I) binding protein 3)
- Was (Wiskott-Aldrich syndrome)

Set: GOBP_CDC42_PROTEIN_SIGNAL_TRANSDUCTION
Cdc42 protein signal transduction
Exact source: GO:0032488
